Organism: Homo sapiens
Source: Rat Genome Database disease ontology annotations
Evidence codes: IAGP association of genotype and phenotype

Genes annotated directly (12):
- ARID1B (AT-rich interaction domain 1B): IAGP from ClinVar PMID:25674384
- EFL1 (elongation factor like GTPase 1): IAGP from ClinVar PMID:25741868
- FGFR3 (fibroblast growth factor receptor 3): IAGP from ClinVar PMID:15863034
- FN1 (fibronectin 1): IAGP from ClinVar PMID:25741868
- GJB6 (gap junction protein beta 6): IAGP from ClinVar PMID:18717672
- KIF22 (kinesin family member 22): IAGP from ClinVar PMID:22152677
- NALCN (sodium leak channel, non-selective): IAGP from ClinVar PMID:25683120
- PHEX (phosphate regulating endopeptidase X-linked): IAGP from ClinVar PMID:25741868
- PUF60 (poly(U) binding splicing factor 60): IAGP from ClinVar
- RPL13 (ribosomal protein L13): IAGP from ClinVar PMID:23956136
- SLC34A3 (solute carrier family 34 member 3): IAGP from ClinVar
- TRRAP (transformation/transcription domain associated protein): IAGP from ClinVar

Disease: Genu Varum
An outward slant of the thigh in which the knees are wide apart and the ankles close together. Genu varum can develop due to skeletal and joint dysplasia (e.g., OSTEOARTHRITIS; Blount's disease); and malnutrition (e.g., RICKETS; FLUORIDE POISONING).
Identifier: DOID:9004552
Synonyms: Bow Leg; Bow Legs; Genu Varus
Parent terms: is a bone disease
